# Malignant neoplasm of esophagus

Organism: Homo sapiens
Source: DisGeNET, curated associations
Class: Neoplastic Process

Associated genes (78):
- TP53 (tumor protein p53): score 0.70; CTD; 2 papers
- WWOX (WW domain containing oxidoreductase): score 0.61; CGI, CTD; 0 papers
- EGFR (epidermal growth factor receptor): score 0.60; CGI, CTD; 3 papers
- TGFBR2 (transforming growth factor beta receptor 2): score 0.60; CGI, CTD; 1 papers
- ADH1B (alcohol dehydrogenase 1B (class I), beta polypeptide): score 0.50; CTD; 1 papers
- ALDH2 (aldehyde dehydrogenase 2 family member): score 0.50; CTD; 1 papers
- DCC (DCC netrin 1 receptor): score 0.50; CGI, CTD; 0 papers
- RNF6 (ring finger protein 6): score 0.50; CGI, CTD; 0 papers
- LZTS1 (leucine zipper tumor suppressor 1): score 0.50; CGI, CTD; 0 papers
- CCND1 (cyclin D1): score 0.40; CTD; 1 papers
- BCL2 (BCL2 apoptosis regulator): score 0.40; CTD; 1 papers
- CDKN2A (cyclin dependent kinase inhibitor 2A): score 0.40; CTD; 1 papers
- ERBB2 (erb-b2 receptor tyrosine kinase 2): score 0.40; CTD; 1 papers
- PTGS2 (prostaglandin-endoperoxide synthase 2): score 0.40; CTD; 3 papers
- MIR21 (microRNA 21): score 0.40; CTD; 1 papers
- MET (MET proto-oncogene, receptor tyrosine kinase): score 0.37; CTD; 1 papers
- MIR145 (microRNA 145): score 0.37; CTD; 1 papers
- ABCB1 (ATP binding cassette subfamily B member 1): score 0.36; CTD; 1 papers
- XIAP (X-linked inhibitor of apoptosis): score 0.35; CTD; 1 papers
- RUNX3 (RUNX family transcription factor 3): score 0.34; CTD; 1 papers
- LGALS3 (galectin 3): score 0.34; CTD; 1 papers
- MMP14 (matrix metallopeptidase 14): score 0.34; CTD; 1 papers
- PRDX1 (peroxiredoxin 1): score 0.34; CTD; 1 papers
- KDR (kinase insert domain receptor): score 0.33; CTD; 1 papers
- PRDX2 (peroxiredoxin 2): score 0.33; CTD; 1 papers
- MIR200C (microRNA 200c): score 0.33; CTD; 1 papers
- ACTB (actin beta): score 0.32; CTD; 1 papers
- BAX (BCL2 associated X, apoptosis regulator): score 0.32; CTD; 1 papers
- SOD2 (superoxide dismutase 2): score 0.32; CTD; 2 papers
- XRCC3 (X-ray repair cross complementing 3): score 0.32; CTD; 1 papers
- ABL1 (ABL proto-oncogene 1, non-receptor tyrosine kinase): score 0.31; CTD; 1 papers
- ALOX15 (arachidonate 15-lipoxygenase): score 0.31; CTD; 1 papers
- CASP8 (caspase 8): score 0.31; CTD; 2 papers
- CDH13 (cadherin 13): score 0.31; CTD; 1 papers
- GAPDH (glyceraldehyde-3-phosphate dehydrogenase): score 0.31; CTD; 1 papers
- GNG7 (G protein subunit gamma 7): score 0.31; CTD; 1 papers
- SFN (stratifin): score 0.31; CTD; 1 papers
- CXCL2 (C-X-C motif chemokine ligand 2): score 0.31; CTD; 1 papers
- SERPINB3 (serpin family B member 3): score 0.31; CTD; 1 papers
- TPM1 (tropomyosin 1): score 0.31; CTD; 1 papers
- NR1I2 (nuclear receptor subfamily 1 group I member 2): score 0.31; CTD; 1 papers
- WIF1 (Wnt inhibitory factor 1): score 0.31; CTD; 1 papers
- MLH3 (mutL homolog 3): score 0.31; CTD; 1 papers
- MARCHF8 (membrane associated ring-CH-type finger 8): score 0.31; CTD; 1 papers
- MIR98 (microRNA 98): score 0.31; CTD; 1 papers
- ZNF667-AS1 (ZNF667 antisense RNA 1): score 0.31; CTD; 1 papers
- ADH7 (alcohol dehydrogenase 7 (class IV), mu or sigma polypeptide): score 0.30; CTD; 1 papers
- AQP3 (aquaporin 3 (Gill blood group)): score 0.30; CTD; 1 papers
- BCL2A1 (BCL2 related protein A1): score 0.30; CTD; 1 papers
- CCNH (cyclin H): score 0.30; CTD; 1 papers
- CRYAB (crystallin alpha B): score 0.30; CTD; 1 papers
- CSF3 (colony stimulating factor 3): score 0.30; CTD; 1 papers
- CYP19A1 (cytochrome P450 family 19 subfamily A member 1): score 0.30; CTD; 1 papers
- CYP26A1 (cytochrome P450 family 26 subfamily A member 1): score 0.30; CTD; 1 papers
- ENO1 (enolase 1): score 0.30; CTD; 1 papers
- GRIK2 (glutamate ionotropic receptor kainate type subunit 2): score 0.30; CTD; 1 papers
- MAP3K3 (mitogen-activated protein kinase kinase kinase 3): score 0.30; CTD; 1 papers
- MT1G (metallothionein 1G): score 0.30; CTD; 1 papers
- NOS2 (nitric oxide synthase 2): score 0.30; CTD; 1 papers
- NOS3 (nitric oxide synthase 3): score 0.30; CTD; 1 papers
- PHB1 (prohibitin 1): score 0.30; CTD; 1 papers
- PTGS1 (prostaglandin-endoperoxide synthase 1): score 0.30; CTD; 1 papers
- SNAI2 (snail family transcriptional repressor 2): score 0.30; CTD; 1 papers
- SST (somatostatin): score 0.30; CTD; 1 papers
- TGM2 (transglutaminase 2): score 0.30; CTD; 1 papers
- TPM4 (tropomyosin 4): score 0.30; CTD; 1 papers
- TUFM (Tu translation elongation factor, mitochondrial): score 0.30; CTD; 1 papers
- UCHL1 (ubiquitin C-terminal hydrolase L1): score 0.30; CTD; 1 papers
- TNFRSF10A (TNF receptor superfamily member 10a): score 0.30; CTD; 1 papers
- AKAP13 (A-kinase anchoring protein 13): score 0.30; CTD; 1 papers
- FBXO4 (F-box protein 4): score 0.30; UNIPROT; 0 papers
- BBC3 (BCL2 binding component 3): score 0.30; CTD; 1 papers
- GHRL (ghrelin and obestatin prepropeptide): score 0.30; CTD; 1 papers
- RPRM (reprimo, TP53 dependent G2 arrest mediator homolog): score 0.30; CTD; 1 papers
- SMYD2 (SET and MYND domain containing 2): score 0.30; CTD; 1 papers
- TRMT11 (tRNA methyltransferase 11): score 0.30; CTD; 1 papers
- MACIR (macrophage immunometabolism regulator): score 0.30; CTD; 1 papers
- SLC30A7 (solute carrier family 30 member 7): score 0.30; CTD; 1 papers

UMLS: C0546837
